FAM200B (zinc finger BED-type containing 11)
Homo sapiens, ChEA3 tissue library, skin

Content: genes co-expressed with the factor in samples of this tissue

Co-expressed genes (300):
KLB, TMBIM4, COX20, C1orf56, NKAPD1, UBE2W, ZCCHC9, CFAP68, IER3IP1, SRP19, PIGP, FAM204A, SUMO1, RP11-345J4.5, RWDD3, UBE2B, CYP3A43, C1orf52, TOB1, EIF4E, SPCS1, NACA4P, COX18, SKP1, FRRS1L,
IMMP1L, NUDCD2, LSM8, PSPN, TBL1XR1, TMEM14A, NACA3P, CALM2, ZSWIM7, AC007040.11, SEPTIN7, RPS27L, CSNK1A1, MORF4L1, RRN3P1, PPIL3, GPR37L1, LILRA2, COX16, PRR19, AC110926.4, LRRC75A, NMNAT1, NLRP12, RP5-1000K24.2,
CRX, TM2D1, TSLIG1, TMEM128, BCL2L15, ABHD1, XRRA1, YWHAQP5, ATG12, TMEM126B, SRP9, TVP23C, COA5, NDUFC2, ACOT13, ARF6, ZFP14, BORCS7, P2RX5-TAX1BP3, CTD-2026D20.3, ZNG1B, CAPZA2, AC016712.1, ACBD7, ZNF345,
HAMP, DNAJB7, NDUFS4, H3-3B, MPIG6B, MYT1L, RGS13, EPM2AIP1, IFT20, TOR1AIP2, PDE4C, EEF1AKMT2, NPFFR1, TXNL1, EVI5, PPP5D1P, ZNF382, ZNF557, CCDC198, FCAR, TMEM213, AP006285.1, AP006285.2, ETFRF1, SCN3B,
PSMG4, NDUFA5, RP11-286N22.8, FFAR4, TCF23, CFAP97D1, AIMP1, UBE2N, SMIM8, TRAPPC2, UGCG, SPAG16, RP11-644F5.10, LRRC57, IAH1, RPL12P38, SLC28A2, C9orf85, POU5F1B, ASB18, RPS6P20, RP11-809N15.3, CYP1A2, CEACAM22P, ATP1A4,
ARLN, F2RL3, ETFBKMT, ADGRG2, DGKB, RP11-586D19.1, MOCS3, PPP1CB, JKAMP, PCDHGA8, SKIC8, ACSM2B, SPACA9, PTGR2, C5AR2, TMEM41B, LYRM1, AC156455.2, MISO1, ZNF385C, TSPYL1, C6orf62, COX7A2L, LRRC34, RAB33B,
CIBAR1P2, TERB1, RAB21, SVOP, MTFMT, PLEKHD1, STMND1, A1BG, LINC03042, TMEM60, TRA2A, RUFY2, GNG10, ZNF599, DNAJC19, SEC22B, SLC26A8, SLIRP-OT1, MORN3, RP11-58E21.1, TAS2R4, HNRNPH1, TM2D3, SUMO2, LRTOMT,
BEND2, RPL23, TLCD3B, ZNF665, IFT25, CNTD1, KCNJ14, ZNF556, RPAIN, DFFB, ZNF835, CHMP5, RP11-566K19.12, WBP2NL, GTPBP8, NADK2, RBIS, HDIP1, TVP23B, HCAR1, RP1-278E11.3, SELENOT, WASHC3, HYPK, FAM221A,
CMC2, TTC16, RP11-307A17.2, RP11-386I23.1, TSNAX, PTS, ZNF383, PAAF1, CWC15, ZNG1F, ATP5MG, KCNK3, PGGT1B, HMGN3, NGLY1, CCDC62, STMP1, SRSF3, MRPS17P1, SLC24A2, SIGLEC11, NR1I3, CRTAM, AC006386.1, AC012005.1,
ZNF674, SLC47A1, CTD-2521M24.4, SAG, COPS5, NEIL2, TMEM144, PEX11B, WDR31, SERF1A, SCIMP, PPP1R12A, PTBP2, ZKSCAN3, KBTBD12, MDS2, MRPL22, ATP6V0D2, PDE6A, RP11-153I24.5, ARHGAP42P5, OLA1P2, CNEP1R1, UQCRHL, ADGRD2,
TRIM52, TMEM14B, GHITM, SMIM14, BET1, AC073551.1, PHKG1, CATIP, TAF8, NFYB, PTGES3L, GABPB2, PRR27, TSLIG3C, RP11-9D8.1, ZIM3, TRIAP1, KCNG4, ADAM3A, WNT9B, GALR1, CAMLG, SERPINA10, SRSF6, PCNP,
SHLD2P1, ZNF713, PUS10, DYNC2LI1, ART3, CDC20B, ABRAXAS1, AC079834.1, PDCD6IPP2, TMSB4XP4, ANAPC16, RP11-44F14.1, CTD-2287O16.1, ABCC6, ZNF844, RBM7, SAR1A, AK7, DRC8, COX7B, MBIP, NAP1L6P, CBR4, MED31, ZNF419
